Disease: Milium Cyst
Species: Homo sapiens
Database: DisGeNET, all sources
UMLS: C0345996
Class: Anatomical Abnormality

Score 0.1 to 0.3 (18):
SMARCAD1, COL7A1, COL17A1, CYLD, ITGA6, ITGB4, KRT5, KRT14, LAMA3, LAMB3, LAMC2, MMP1, PLEC, PTCH1, OFD1, PTCH2, SUFU, FERMT1

Score below 0.1, mostly text-mined (2):
- CHRNA4 (cholinergic receptor nicotinic alpha 4 subunit)
- TGFBR2 (transforming growth factor beta receptor 2)
